microRNA set: negative regulation of tumor necrosis factor superfamily cytokine production (GO:1903556)
Species: Mus musculus
Database: miEAA, GO Annotations indirect mature

microRNAs (5):
mmu-miR-16-5p, mmu-miR-466i-5p, mmu-miR-466l-5p, mmu-miR-466k, mmu-miR-466d-5p
